microRNA set: RP11-395G23.3
Species: Homo sapiens
Database: miEAA, NPInter precursor

microRNAs (2):
- hsa-mir-122
- hsa-mir-320a
